Relations of Homo sapiens H2BC5 in curated interaction databases, through Pathway Commons

H2BC5 interacts with ADARB1 (BioGRID) [PMID 32433965]; ANP32E (BioGRID) [PMID 33961781]; ARHGAP24 (BioGRID) [PMID 36168627]; ASPM (IntAct/BioGRID) [PMID 30021884]; ATG3 (BioGRID) [PMID 35271311]; ATRIP (IntAct/BioGRID) [PMID 24981860]; BCAP31 (BioGRID) [PMID 34079125]; BCAR1 (BioGRID) [PMID 33001583]; BMI1 (BioGRID) [PMID 24457600]; BTF3 (BioGRID) [PMID 33644029]; CALM1 (BioGRID) [PMID 35271311]; CALM2 (BioGRID) [PMID 35271311]; CALM3 (BioGRID) [PMID 35271311]; CC2D1B (IntAct/BioGRID) [PMID 30021884]; CCBE1 (IntAct/BioGRID) [PMID 30021884]; CCDC63 (IntAct/BioGRID) [PMID 30021884]; CCNF (BioGRID) [PMID 36114006]; CD81 (BioGRID) [PMID 23463506]; CDC42BPB (BioGRID) [PMID 35271311]; CHEK1 (BioGRID) [PMID 35271311]; CHIA (BioGRID) [PMID 33961781]; CHMP4C (BioGRID) [PMID 31586073]; CKAP4 (BioGRID) [PMID 34079125]; CORO1B (BioGRID) [PMID 35271311]; COX15 (BioGRID) [PMID 29128334].
H2BC5 interacts with CTTN (BioGRID) [PMID 35271311]; CWF19L1 (IntAct/BioGRID) [PMID 30021884]; CXCR6 (BioGRID) [PMID 30021884]; DCTN2 (IntAct/BioGRID) [PMID 30021884]; DDX18 (BioGRID) [PMID 24981860]; DDX52 (IntAct/BioGRID) [PMID 30021884]; DHFR2 (BioGRID) [PMID 34079125]; DLD (BioGRID) [PMID 29128334]; DNM2 (BioGRID) [PMID 35271311]; DOK2 (IntAct/BioGRID) [PMID 31980649]; EEA1 (BioGRID) [PMID 35271311]; ELK4 (IntAct/BioGRID) [PMID 31980649]; EPN1 (BioGRID) [PMID 35271311]; EPN2 (BioGRID) [PMID 35271311]; ESR1 (BioGRID) [PMID 20348541]; ESR2 (BioGRID) [PMID 29509190]; FANCD2 (BioGRID) [PMID 31180492]; FER1L4 (IntAct/BioGRID) [PMID 30021884]; FGFBP1 (BioGRID) [PMID 33961781]; GALNT16 (IntAct/BioGRID) [PMID 30021884]; GRB2 (IntAct/BioGRID) [PMID 31980649]; GRSF1 (BioGRID) [PMID 32877691]; H1-7 (BioGRID) [PMID 33961781]; H1-8 (BioGRID) [PMID 33961781]; H2AC11 (BioGRID) [PMID 33961781].
H2BC5 interacts with H2AC13 (BioGRID) [PMID 33961781]; H2AC15 (BioGRID) [PMID 33961781]; H2AC16 (BioGRID) [PMID 33961781]; H2AC17 (BioGRID) [PMID 33961781]; H2AC20 (BioGRID) [PMID 33961781]; H2AC21 (BioGRID) [PMID 24981860]; H2AC4 (IntAct/BioGRID) [PMID 27248496, 30021884, 33961781]; H2AC8 (IntAct/BioGRID) [PMID 27248496, 30021884, 33961781]; H2AJ (BioGRID) [PMID 33961781]; H2AX (IntAct/BioGRID) [PMID 28514442, 30021884, 33961781]; H2AZ1 (IntAct/BioGRID) [PMID 30021884, 33961781]; H2BC3 (BioGRID) [PMID 27248496]; H3-4 (IntAct/BioGRID) [PMID 30021884]; H3-7 (BioGRID) [PMID 30021884]; H3C13 (IntAct) [PMID 30021884]; H3C14 (IntAct) [PMID 30021884]; H3C15 (IntAct) [PMID 30021884]; H4C1 (IntAct/BioGRID) [PMID 27248496, 30021884, 30804502, 33961781]; H4C11 (IntAct/BioGRID) [PMID 27248496, 30021884, 30804502, 33961781]; H4C12 (IntAct/BioGRID) [PMID 27248496, 30021884, 30804502, 33961781]; H4C13 (IntAct/BioGRID) [PMID 27248496, 30021884, 30804502, 33961781]; H4C14 (IntAct/BioGRID) [PMID 27248496, 30021884, 30804502, 33961781]; H4C15 (IntAct/BioGRID) [PMID 27248496, 30021884, 30804502, 33961781]; H4C16 (IntAct/BioGRID) [PMID 27248496, 30021884, 30804502, 33961781]; H4C2 (IntAct/BioGRID) [PMID 27248496, 30021884, 30804502, 33961781].
H2BC5 interacts with H4C3 (IntAct/BioGRID) [PMID 27248496, 30021884, 30804502, 33961781]; H4C4 (IntAct/BioGRID) [PMID 27248496, 30021884, 30804502, 33961781]; H4C5 (IntAct/BioGRID) [PMID 27248496, 30021884, 30804502, 33961781]; H4C6 (IntAct/BioGRID) [PMID 27248496, 30021884, 30804502, 33961781]; H4C8 (IntAct/BioGRID) [PMID 27248496, 30021884, 30804502, 33961781]; H4C9 (IntAct/BioGRID) [PMID 27248496, 30021884, 30804502, 33961781]; HDAC6 (IntAct/BioGRID) [PMID 30021884]; HDGF (IntAct/BioGRID) [PMID 21907836]; HEXIM1 (BioGRID) [PMID 29845934]; HIP1 (BioGRID) [PMID 35271311]; HIRA (BioGRID/HPRD) [PMID 9710638]; HMGA1 (BioGRID) [PMID 35271311]; HMGN1 (BioGRID) [PMID 24981860]; HMGN2 (BioGRID) [PMID 24981860]; HNRNPCL1 (BioGRID) [PMID 33961781]; HNRNPD (BioGRID) [PMID 26318153]; HNRNPK (IntAct) [PMID 30021884]; ICAM1 (BioGRID) [PMID 23463506]; IGSF3 (IntAct/BioGRID) [PMID 30021884]; IGSF8 (BioGRID) [PMID 23463506]; INCENP (IntAct/BioGRID) [PMID 30021884]; ITGA4 (BioGRID) [PMID 22623428]; JPH2 (IntAct/BioGRID) [PMID 30021884]; KDM1A (BioGRID) [PMID 34079125]; KDM8 (IntAct/BioGRID) [PMID 24981860].
H2BC5 interacts with KPNA4 (IntAct) [PMID 22810585]; KRR1 (BioGRID) [PMID 24981860]; LARP7 (BioGRID) [PMID 29845934]; LCK (IntAct/BioGRID) [PMID 31980649]; LENG8 (IntAct/BioGRID) [PMID 30021884]; LUZP4 (BioGRID) [PMID 25662211]; LZTS3 (BioGRID) [PMID 33961781]; MAGIX (IntAct/BioGRID) [PMID 30021884]; MAP1B (BioGRID) [PMID 35777956]; MAP4K4 (BioGRID) [PMID 35271311]; MAPK7 (IntAct/BioGRID) [PMID 31980649]; MCM10 (BioGRID) [PMID 35271311]; MCM2 (BioGRID) [PMID 25963833]; MCM5 (BioGRID) [PMID 25963833]; MEPCE (BioGRID) [PMID 29845934]; MRPS18B (IntAct/BioGRID) [PMID 30021884]; MSH6 (BioGRID) [PMID 35271311]; MSX2 (BioGRID) [PMID 35356984]; MTERF3 (BioGRID) [PMID 32877691]; MTRFR (BioGRID) [PMID 32877691]; MVP (IntAct/BioGRID) [PMID 30021884]; MYH9 (IntAct/BioGRID) [PMID 30021884]; MYO1E (BioGRID) [PMID 35271311]; NCBP3 (BioGRID) [PMID 34079125]; NCK1 (BioGRID) [PMID 35271311].
H2BC5 interacts with NCKAP1 (BioGRID) [PMID 35271311]; NECAP1 (BioGRID) [PMID 35271311]; NEMF (IntAct/BioGRID) [PMID 30021884]; NINL (BioGRID) [PMID 26485645]; NOP53 (IntAct/BioGRID) [PMID 30021884]; NTSR1 (BioGRID) [PMID 33961781]; NUMA1 (BioGRID) [PMID 35271311]; NUP50 (IntAct/BioGRID) [PMID 30021884]; PARP1 (BioGRID) [PMID 35271311]; PDCD4 (IntAct/BioGRID) [PMID 30021884]; PINK1 (BioGRID) [PMID 31300519]; PPAN (BioGRID) [PMID 24981860]; PPM1G (IntAct/BioGRID) [PMID 27880917, 35271311]; PRC1 (BioGRID) [PMID 31586073]; PRKCB (IntAct/BioGRID) [PMID 31980649]; PRKRA (BioGRID) [PMID 33961781]; PRPF8 (BioGRID) [PMID 31152661]; PSMD14 (BioGRID) [PMID 30745168]; PTPRM (IntAct/BioGRID) [PMID 30021884]; RBM39 (BioGRID) [PMID 28302793]; RBX1 (BioGRID) [PMID 30349055]; REEP5 (BioGRID) [PMID 34079125]; REPIN1 (BioGRID) [PMID 24981860]; REST (IntAct/BioGRID) [PMID 27976729, 30021884]; REXO4 (BioGRID) [PMID 24981860].
H2BC5 interacts with RIOK1 (BioGRID) [PMID 21081503]; RNF113A (BioGRID) [PMID 35819319]; RPL35 (BioGRID) [PMID 24981860]; RPL7L1 (BioGRID) [PMID 24981860]; RPN1 (BioGRID) [PMID 34079125]; RPS29 (BioGRID) [PMID 24981860]; RUVBL2 (BioGRID) [PMID 35271311]; SDHA (BioGRID) [PMID 29128334]; SET (IntAct/BioGRID) [PMID 24981860]; SHLD2 (IntAct/BioGRID) [PMID 30021884]; SIRT6 (BioGRID) [PMID 33961781]; SLFN11 (BioGRID) [PMID 33536335]; SLITRK6 (IntAct/BioGRID) [PMID 30021884]; SMG5 (IntAct/BioGRID) [PMID 30021884]; SPDL1 (BioGRID) [PMID 30258100]; SPRTN (BioGRID) [PMID 23254330]; SQSTM1 (BioGRID) [PMID 34079125]; SRP14 (BioGRID) [PMID 24981860]; SRSF1 (IntAct) [PMID 19116412]; SSBP1 (BioGRID) [PMID 32877691]; SSR1 (BioGRID) [PMID 34079125]; STAU1 (BioGRID) [PMID 30948266]; SVIL (IntAct/BioGRID) [PMID 30021884]; SYNE3 (BioGRID) [PMID 34079125]; TFAM (BioGRID) [PMID 24981860].
H2BC5 interacts with TLN1 (IntAct/BioGRID) [PMID 30021884]; TOP3B (IntAct/BioGRID) [PMID 24981860]; TRIM36 (BioGRID) [PMID 34079125]; TRIM67 (BioGRID) [PMID 36215168]; TRIM77 (IntAct/BioGRID) [PMID 30021884]; TRPM8 (IntAct/BioGRID) [PMID 30021884]; TSPOAP1 (IntAct/BioGRID) [PMID 30021884]; UBE2A (BioGRID) [PMID 28031328]; UBQLN2 (BioGRID) [PMID 30442662]; UFL1 (IntAct/BioGRID) [PMID 30021884]; USF3 (IntAct/BioGRID) [PMID 30021884]; VAPA (BioGRID) [PMID 35271311]; VDAC1 (BioGRID) [PMID 29128334]; VIRMA (BioGRID) [PMID 29507755]; VPS8 (BioGRID) [PMID 35271311]; WDR76 (BioGRID) [PMID 27248496]; XPC (IntAct/BioGRID) [PMID 28514442, 33961781]; YWHAQ (BioGRID) [PMID 20618440]; YWHAZ (IntAct) [PMID 20618440]; ZC3H18 (IntAct/BioGRID) [PMID 29298432]; ZNF346 (BioGRID) [PMID 33961781].